ATP-dependent activity, acting on DNA
Gallus gallus, Gene Ontology annotations

Catalytic activity that acts to modify DNA, driven by ATP hydrolysis.

Identifier: GO:0008094
Synonyms: adenosinetriphosphatase (DNA-dependent); ATPase activity, acting on DNA; ATPase, acting on DNA; DNA dependent ATPase activity; DNA-dependent adenosinetriphosphatase activity; DNA-dependent ATPase activity
Parent terms: is a catalytic activity, acting on DNA; is a ATP-dependent activity
Child terms with annotated genes: DNA helicase activity (50); DNA clamp loader activity (8); DNA topoisomerase type II (double strand cut, ATP-hydrolyzing) activity (3); DNA translocase activity (4); DNA/RNA helicase activity (6); ATP-dependent DNA/DNA annealing activity (3); DNA clamp unloader activity (2); ATP-dependent chromatin remodeler activity (28); ATP-dependent DNA damage sensor activity (17)
Aspect: molecular function
Evidence codes: IBA biological aspect of ancestor; IEA electronic annotation; ISS sequence or structural similarity

Genes annotated directly (10):
- DMC1 (DNA meiotic recombinase 1): enables, IEA; IBA
- RAD54B (RAD54 homolog B (S. cerevisiae)): enables, IEA; ISS
- BPTF (bromodomain PHD finger transcription factor): contributes to, IEA
- BLM (Bloom syndrome RecQ like helicase): enables, IEA; ISS
- RAD51B (RAD51 paralog B): enables, IBA; IEA
- TOP2A (topoisomerase (DNA) II alpha): enables, ISS
- TTF2 (transcription termination factor 2): enables, IBA; IEA
- RAD51 (RAD51 recombinase): enables, IEA; IBA
- RBBP4 (RB binding protein 4, chromatin remodeling factor): contributes to, IEA; ISS
- RAD51D (RAD51 paralog D): enables, IBA; IEA

Genes annotated directly: enables, IEA (16):
- BTAF1 (B-TFIID TATA-box binding protein associated factor 1)
- CDK7 (cyclin dependent kinase 7)
- CHD6 (chromodomain helicase DNA binding protein 6)
- DDX11 (DEAD/H-box helicase 11)
- DHX36 (DEAH-box helicase 36)
- ERCC6 (ERCC excision repair 6, chromatin remodeling factor)
- IGHMBP2 (immunoglobulin mu binding protein 2)
- INO80 (INO80 complex subunit)
- MSH2 (mutS homolog 2)
- MSH6 (mutS homolog 6)
- RAD54L (RAD54-like (S. cerevisiae))
- RFC3 (replication factor C subunit 3)
- RUVBL1 (RuvB like AAA ATPase 1)
- SMARCA4 (SWI/SNF related, matrix associated, actin dependent regulator of chromatin, subfamily a, member 4)
- SMARCAL1 (SWI/SNF related, matrix associated, actin dependent regulator of chromatin, subfamily a like 1)
- XRCC5 (X-ray repair cross complementing 5)

Further genes annotated to more specific terms (83):
ASCC3, WRNIP1, HELZ2, SMARCA2, SGF29, SUPV3L1, RFC2, ATAD5, CHD1W, A0A8V0XKC1, LOC101748706, SMARCAD1, XRCC6, RFC4, SMARCD2, TWNK, UPF1, BRIP1, PIF1, XRCC2, RECQL5, ERCC6L, ZRANB3, POLQ, SMARCA5,
SNRNP200, WRN, CECR2, DDX1, MSH3, PMS2, RAD54L2, TOP2B, RFC1, MLH1, SPO11, LOC107050721, A0A8V0XAB0, DHX30, SETX, MCM4, SMARCB1, CHD4, CHTF18, RFC5, MCM8, HFM1, CHD7, SMARCC1, RAD51C,
RAD17, RSF1, SMARCA1, RTEL1, ERCC3, CHD1, XRCC3, MORC1, MCM9, MRE11, G3BP1, CHTF8, PMS1, RECQL, FANCM, FBXO18, MCM6, ARID1A, MCM5, A0A8V0X2U4, DNA2, HELB, MCM2, NAV2, ATRX,
SMARCE1, RAD50, CHD5, CHD2, MCM3, A0A8V0XL70, CHD1L, HELQ
